Lymphoma, Mixed-Cell
Homo sapiens, DisGeNET, curated associations

UMLS: C0024304
Class: Neoplastic Process

Associated genes (21):
- BCL2 (BCL2 apoptosis regulator): score 0.31; CTD; 2 papers
- BCL6 (BCL6 transcription repressor): score 0.30; CTD; 1 papers
- BHMT (betaine--homocysteine S-methyltransferase): score 0.30; CTD; 1 papers
- CASP10 (caspase 10): score 0.30; CTD; 0 papers
- CBS (cystathionine beta-synthase): score 0.30; CTD; 1 papers
- CSF2 (colony stimulating factor 2): score 0.30; CTD; 3 papers
- CSF3 (colony stimulating factor 3): score 0.30; CTD; 1 papers
- CYP2E1 (cytochrome P450 family 2 subfamily E member 1): score 0.30; CTD; 1 papers
- EPHX1 (epoxide hydrolase 1): score 0.30; CTD; 1 papers
- FPGS (folylpolyglutamate synthase): score 0.30; CTD; 1 papers
- HLA-DRB1 (major histocompatibility complex, class II, DR beta 1): score 0.30; CTD; 1 papers
- IFNA2 (interferon alpha 2): score 0.30; CTD; 1 papers
- MTHFR (methylenetetrahydrofolate reductase): score 0.30; CTD; 1 papers
- PRF1 (perforin 1): score 0.30; CTD; 0 papers
- SHMT1 (serine hydroxymethyltransferase 1): score 0.30; CTD; 1 papers
- TFRC (transferrin receptor): score 0.30; CTD; 1 papers
- TYMS (thymidylate synthetase): score 0.30; CTD; 1 papers
- RAD54L (RAD54 like): score 0.30; CTD; 0 papers
- BCL10 (BCL10 immune signaling adaptor): score 0.30; CTD; 0 papers
- CHEK2 (checkpoint kinase 2): score 0.30; CTD; 1 papers
- RAD54B (RAD54 homolog B): score 0.30; CTD; 0 papers
